# Renal Cell Dysplasia

Organism: Homo sapiens
Source: Harmonizome dataset DisGeNET Gene-Disease Associations
Set type: disease
Association: gene-disease associations curated from genetic association studies
Measurement: genetic association by data aggregation from genome-wide association and other genetic association studies

Genes (80):
DACH1 FKTN QRSL1 PIEZO2 PIGN TCF21 EXOC3L2 SIX1 HSP90AA1 LMX1B STXBP1 SIX5 CITED1 BNC2 TP63 KCNA1 ZNF148 CPLANE1 SLC25A22 CDCA8 PBX1 SIK1 CEP55 USP9X SHANK3
IFT140 PIGQ BICC1 NOTCH2 ITGB4 SALL1 NEUROD2 BMP7 GLI3 MMP7 LARGE1 NDUFB8 SCO2 BMP4 EYA1 DYNC2H1 CASK GREB1L POMT2 JAG1 RET PNKP COQ7 SURF1 HGF
PAX2 ARX TRIM8 UPF3B MET POMT1 ITGA8 KDM6A IFNG FIBP ITGA6 TBX1 NPHP3 PIGP MBTPS2 SDCCAG8 CTNNB1 KIAA0586 NDUFAF3 PLVAP GNAO1 CDKL5 PLEC NDUFS2 FKRP
TBX18 GATA3 SCN2A CSPP1 RMND1

Link: https://www.disgenet.org/browser/0/1/0/C0235831
